Organism: Homo sapiens
Source: DGIdb

Targets (19):
- GABRA1 (gamma-aminobutyric acid type A receptor subunit alpha1): blocker; GuideToPharmacology
- GABRA2 (gamma-aminobutyric acid type A receptor subunit alpha2): blocker; GuideToPharmacology
- GABRA3 (gamma-aminobutyric acid type A receptor subunit alpha3): blocker; GuideToPharmacology
- GABRA4 (gamma-aminobutyric acid type A receptor subunit alpha4): blocker; GuideToPharmacology
- GABRA5 (gamma-aminobutyric acid type A receptor subunit alpha5): blocker; GuideToPharmacology
- GABRA6 (gamma-aminobutyric acid type A receptor subunit alpha6): blocker; GuideToPharmacology
- GABRB1 (gamma-aminobutyric acid type A receptor subunit beta1): blocker; GuideToPharmacology
- GABRB2 (gamma-aminobutyric acid type A receptor subunit beta2): blocker; GuideToPharmacology
- GABRB3 (gamma-aminobutyric acid type A receptor subunit beta3): blocker; GuideToPharmacology
- GABRD (gamma-aminobutyric acid type A receptor subunit delta): blocker; GuideToPharmacology
- GABRE (gamma-aminobutyric acid type A receptor subunit epsilon): blocker; GuideToPharmacology
- GABRG1 (gamma-aminobutyric acid type A receptor subunit gamma1): blocker; GuideToPharmacology
- GABRG2 (gamma-aminobutyric acid type A receptor subunit gamma2): blocker; GuideToPharmacology
- GABRG3 (gamma-aminobutyric acid type A receptor subunit gamma3): blocker; GuideToPharmacology
- GABRP (gamma-aminobutyric acid type A receptor subunit pi): blocker; GuideToPharmacology
- GABRQ (gamma-aminobutyric acid type A receptor subunit theta): blocker; GuideToPharmacology
- GABRR1 (gamma-aminobutyric acid type A receptor subunit rho1): blocker; GuideToPharmacology
- GABRR2 (gamma-aminobutyric acid type A receptor subunit rho2): blocker; GuideToPharmacology
- GABRR3 (gamma-aminobutyric acid type A receptor subunit rho3): blocker; GuideToPharmacology

Compound: TBPS
